# microtubule associated complex

Organism: Candida parapsilosis CDC317
Source: Gene Ontology annotations
Aspect: cellular component
Evidence codes: IEA electronic annotation

Any multimeric complex connected to a microtubule.

Genes annotated directly (1):
- CPAR2_214070 (dynein light chain): part of, IEA

Further genes annotated to more specific terms (2):
DYN1 CPAR2_806610

Identifier: GO:0005875
Parent terms: is a protein-containing complex; part of microtubule cytoskeleton
Child terms with annotated genes: dynactin complex (1); dynein complex (2)
